nanophthalmos
Homo sapiens, Alliance of Genome Resources disease annotations

A microphthalmia that is characterized by a small eye with a short axial length, severe hyperopia, an elevated lens/eye ratio, and a high incidence of angle-closure glaucoma.

Identifier: DOID:0080634
Synonyms: nanophthalmia
Parent terms: is a microphthalmia
Evidence codes: IAGP association of genotype and phenotype; IEA electronic annotation

Associated genes (4):
- TMEM98 (transmembrane protein 98): implicated via orthology, IEA based on Tmem98 (Mmu) | implicated, IAGP
- PRSS56 (serine protease 56): implicated via orthology, IEA based on Prss56 (Mmu)
- MFRP (membrane frizzled-related protein): implicated, IAGP
- MYRF (myelin regulatory factor): implicated, IAGP PMID:31048900; IAGP
